Disease: congenital nonspherocytic hemolytic anemia 8
Species: Drosophila melanogaster
Database: Alliance of Genome Resources disease annotations
Description: A congenital nonspherocytic hemolytic anemia that has material basis in homozygous or compound heterozygous mutation in the UMPH1 gene (NT5C3A) on chromosome 7p14.
Identifier: DOID:0051007
Synonyms: CNSHA8; hemolytic anemia due to P5N deficiency; HEMOLYTIC ANEMIA DUE TO PYRIMIDINE 5' NUCLEOTIDASE DEFICIENCY; Hemolytic Anemia due to Pyrimidine 5-Prime Nucleotidase Deficiency; Hemolytic Anemia due to UMPH1 Deficiency; Hemolytic Anemia due to Uridine 5-Prime Monophosphate Hydrolase Deficiency
Parent terms: is a autosomal recessive disease; is a congenital nonspherocytic hemolytic anemia
Evidence codes: IEA electronic annotation

Associated genes (1):
- cN-IIIB (cytosolic 5'-nucleotidase IIIB): implicated via orthology, IEA based on NT5C3A (Hsa)
